Organism: Homo sapiens
Source: Harmonizome dataset Pathway Commons Protein-Protein Interactions
Set type: interacting protein
Association: protein-protein associations from low-throughput or high-throughput protein-protein interaction data
Measurement: association by data aggregation

Genes (5):
HPS3, UBC, ITGA3, HNF4A, HPS6

Set: HPS5
Hermansky-Pudlak syndrome 5. This gene encodes a protein that may play a role in organelle biogenesis associated with melanosomes, platelet dense granules, and lysosomes. This protein interacts with Hermansky-Pudlak syndrome 6 protein and may interact with the cytoplasmic domain of integrin, alpha-3. Mutations in this gene are associated with Hermansky-Pudlak syndrome type 5. Multiple transcript variants encoding two distinct isoforms have been identified for this gene. [provided by RefSeq, Jul 2008] (NCBI Entrez Gene Database, 11234)
Link: http://www.ncbi.nlm.nih.gov/gene/11234
